2',3'-cyclic GMP-AMP synthase activity (GO:0061501)
Mus musculus, miEAA, GO Annotations indirect mature

microRNAs (3):
mmu-miR-129-5p mmu-miR-5101 mmu-miR-669b-5p
